COACH syndrome
Xenopus laevis, Alliance of Genome Resources disease annotations

A syndrome characterized by autosomal recessive inheritance of cerebellar vermis hypo/aplasia, oligophrenia, ataxia, ocular coloboma, and hepatic fibrosis that has material basis in homozygous or compound heterozygous mutation in one of 3 genes (TMEM67, CC2D2A, RPGRIP1L).

Identifier: DOID:0111589
Synonyms: cerebellar vermis hypo-aplasia, oligophrenia, ataxia congenital, coloboma, and hepatic fibrosis; cerebellar vermis hypo-aplasia, oligophrenia, congenital ataxia, ocular coloboma, and hepatic fibrosis; Gentile syndrome; Joubert syndrome with congenital hepatic fibrosis; Joubert syndrome with hepatic defect; JS-H
Parent terms: is a autosomal recessive disease; is a coloboma; is a cholestasis; is a syndrome; is a liver disease; is a Ataxia; is a Multiple Abnormalities
Evidence codes: IEA electronic annotation

Associated genes (3):
- cc2d2a.L (coiled-coil and C2 domain containing 2A L homeolog): implicated via orthology, IEA based on CC2D2A (Hsa)
- rpgrip1l.L (RPGRIP1-like L homeolog): implicated via orthology, IEA based on RPGRIP1L (Hsa)
- tmem67.S (transmembrane protein 67 S homeolog): implicated via orthology, IEA based on TMEM67 (Hsa)
